dermatan sulfate proteoglycan biosynthetic process (GO:0050651)
Homo sapiens, miEAA, GO Annotations indirect mature

microRNAs (32):
hsa-miR-3620-3p, hsa-miR-1250-3p, hsa-miR-199a-5p, hsa-miR-124-5p, hsa-miR-10a-5p, hsa-miR-665, hsa-miR-126-5p, hsa-miR-10b-5p, hsa-miR-6792-3p, hsa-miR-199b-5p, hsa-miR-26b-5p, hsa-miR-4255, hsa-miR-3925-3p, hsa-miR-192-5p, hsa-miR-153-5p, hsa-miR-215-5p, hsa-miR-4786-3p, hsa-miR-765, hsa-miR-16-5p, hsa-miR-627-3p, hsa-miR-29b-3p, hsa-miR-616-3p, hsa-miR-335-5p, hsa-miR-4691-5p, hsa-miR-6749-3p,
hsa-miR-1238-3p, hsa-miR-670-3p, hsa-miR-6871-3p, hsa-miR-124-3p, hsa-miR-1825, hsa-miR-3663-3p, hsa-miR-377-3p
